GO term: N(6),N(6),N(6)-trimethyl-L-lysine transmembrane transporter activity
Species: Homo sapiens
Database: Gene Ontology annotations
Description: Enables the transfer of N(6),N(6),N(6)-trimethyl-L-lysine from one side of a membrane to the other.
Identifier: GO:7770026
Parent terms: is a L-amino acid transmembrane transporter activity
Aspect: molecular function
Evidence codes: IDA direct assay; IEA electronic annotation; IMP mutant phenotype

Genes annotated directly (1):
- SLC25A45 (solute carrier family 25 member 45): enables, IDA PMID:41075780; IDA PMID:41075794; IMP PMID:41505503; IEA
